Organism: Homo sapiens
Source: Rat Genome Database disease ontology annotations
Evidence codes: IAGP association of genotype and phenotype

Genes annotated directly (6):
- FIG4 (FIG4 phosphoinositide 5-phosphatase): IAGP from ClinVar
- TRPV4 (transient receptor potential cation channel subfamily V member 4): IAGP from ClinVar PMID:10463355; IAGP from ClinVar PMID:15668982; IAGP from ClinVar PMID:20037586; 1 more
- DYNC1H1 (dynein cytoplasmic 1 heavy chain 1): IAGP from ClinVar PMID:22459677; IAGP from ClinVar PMID:23664120; IAGP from ClinVar PMID:25484024; 1 more
- MORC2 (MORC family CW-type zinc finger 2): IAGP from ClinVar PMID:26659848
- BICD2 (BICD cargo adaptor 2): IAGP from ClinVar PMID:23664116; IAGP from ClinVar PMID:23664120; IAGP from ClinVar PMID:24336790; 1 more
- IGHMBP2 (immunoglobulin mu DNA binding protein 2): IAGP from ClinVar PMID:11528396; IAGP from ClinVar PMID:14681881; IAGP from ClinVar PMID:22157136; 7 more

Further genes annotated to more specific terms (19):
- HSPB1 (heat shock protein family B (small) member 1)
- EMILIN1 (elastin microfibril interfacer 1)
- ATP7A (ATPase copper transporting alpha)
- FBXO38 (F-box protein 38)
- REEP1 (receptor accessory protein 1)
- BSCL2 (BSCL2 lipid droplet biogenesis associated, seipin)
- SPTAN1 (spectrin alpha, non-erythrocytic 1)
- SETX (senataxin)
- GARS1 (glycyl-tRNA synthetase 1)
- HSPB3 (heat shock protein family B (small) member 3)
- PNPO (pyridoxamine 5'-phosphate oxidase)
- HSPB8 (heat shock protein family B (small) member 8)
- BAG3 (BAG cochaperone 3)
- SLC5A7 (solute carrier family 5 member 7)
- DCTN1 (dynactin subunit 1)
- SCN11A (sodium voltage-gated channel alpha subunit 11)
- MPZ (myelin protein zero)
- WARS1 (tryptophanyl-tRNA synthetase 1)
- NEFL (neurofilament light chain)

Disease: autosomal dominant distal hereditary motor neuronopathy
A spinal muscular atrophy that is characterized by progressive distal motor weakness and muscular atrophy of the peripheral nervous system without sensory impairment, that is caused by anterior horn cell degeneration, and that has material basis in autosomal dominant inheritance.
Identifier: DOID:0111198
Synonyms: autosomal dominant dHMN; autosomal dominant distal hereditary motor neuropathy; autosomal dominant distal spinal muscular atrophy
Parent terms: is a autosomal dominant disease; is a spinal muscular atrophy
Child terms with annotated genes: autosomal dominant distal hereditary motor neuronopathy 15 (1); autosomal dominant distal hereditary motor neuronopathy 10 (1); autosomal dominant distal hereditary motor neuronopathy 11 (1); autosomal dominant distal hereditary motor neuronopathy 13 (1); autosomal dominant distal hereditary motor neuronopathy 7 (1); autosomal dominant distal hereditary motor neuronopathy 1 (1); autosomal dominant distal hereditary motor neuronopathy 14 (7); autosomal dominant distal hereditary motor neuronopathy 5 (3); autosomal dominant distal hereditary motor neuronopathy 12 (2); autosomal dominant distal hereditary motor neuronopathy 2 (4); autosomal dominant distal hereditary motor neuronopathy 3 (1); autosomal dominant distal hereditary motor neuronopathy 4 (2); autosomal dominant distal hereditary motor neuronopathy 6 (1); autosomal dominant distal hereditary motor neuronopathy 9 (1); autosomal dominant distal hereditary motor neuronopathy 8 (1)
